Organism: Danio rerio
Source: Alliance of Genome Resources disease annotations
Evidence codes: IEA electronic annotation

Associated genes (1):
- hsd11b1la (hydroxysteroid 11-beta dehydrogenase 1 like a): implicated via orthology, IEA based on HSD11B1 (Hsa), Hsd11b1 (Mmu)

Disease: cortisone reductase deficiency 2
A cortisone reductase deficiency that is characterized by a failure to regenerate cortisol via the enzyme 11-beta-hydroxysteroid dehydrogenase, resulting in ACTH-mediated adrenal hyperandrogenism, and has material basis in autosomal dominant inheritance of heterozygous mutation in the 11-beta-hydroxysteroid dehydrogenase type I (HSD11B1) gene on chromosome 1q32.
Identifier: DOID:0090140
Synonyms: CORTRD2; HSD11B1-RELATED CONDITION
Parent terms: is a autosomal dominant disease; is a cortisone reductase deficiency
